# abdominal 1 dorsal bipolar neuron dbp

Organism: Drosophila melanogaster
Source: FlyBase phenotype annotations (phenotypic class, or the anatomical structure affected)

Any abdominal dorsal bipolar neuron dbp (FBbt:00002442) that has its soma located in some larval abdominal segment 1 (FBbt:00001748).

Genes whose perturbation gives this phenotype (1):
- spdo (sanpodo): spdo<K433> PMID:9550717; spdo<G104> PMID:9550717

Identifier: FBbt:00002443
Parent terms: is a larval abdominal 1 neuron; is a abdominal dorsal bipolar neuron dbp
